microRNA set: negative regulation of smooth muscle cell proliferation (GO:0048662)
Species: Homo sapiens
Database: miEAA, GO Annotations mature

microRNAs (2):
- hsa-miR-143-3p
- hsa-miR-145-5p
